# immunodeficiency 84

Organism: Rattus norvegicus
Source: Alliance of Genome Resources disease annotations
Evidence codes: IEA electronic annotation

A primary immunodeficiency disease that is characterized by recurrent sinopulmonary infections from childhood associated with low levels of B cells and impaired early B-cell development and that has material basis in heterozygous mutation in the IKZF3 gene on chromosome 17q12-q21.

Associated genes (1):
- Ikzf3 (IKAROS family zinc finger 3): implicated via orthology, IEA based on IKZF3 (Hsa)

Identifier: DOID:0061054
Synonyms: IMD84
Parent terms: is a autosomal dominant disease; is a primary immunodeficiency disease
